WP_PRE_IMPLANTATION_EMBRYO
Homo sapiens, MSigDB 2026.2.Hs, WikiPathways

Pre implantation embryo

Exact source: WP3527

Members (58):
CDH1, AQP9, ESRRA, ELAVL1, DPRX, MTA3, EGR1, TPRX1, POU5F1, NR3C2, DPPA3, KHSRP, SOX8, NANOGNB, ZFP36L2, FOXD1, HNRNPAB, ZFP42, E2F5, MXD1, TCF7L1, GATA3, TFAP2B, MOS, IRX5,
BARX2, MACROH2A2, FOXQ1, CDX2, DLX2, ZAR1, TBX3, ZFP36, KLF4, SMARCA4, BATF3, FOSB, ATP1A1, IRF4, LEUTX, HMGA1, ARGFX, MYBL1, NANOG, SOX2, SIX3, ZSCAN4, DNMT3L, SOX11, DDIT3,
NKX2-1, NLRP5, PBX1, PADI6, TEAD4, CELF3, GATA2, AQP3
